acute kidney tubular necrosis
Homo sapiens, Alliance of Genome Resources disease annotations

An acute kidney failure that is characterized by necrosis of epithelial tubule cells.

Identifier: DOID:12556
Synonyms: acute renal failure with lesion of tubular necrosis; acute renal failure with tubular necrosis; acute tubular necrosis; acute tubule necrosis; ATN - acute tubular necrosis; Lower Nephron Nephroses
Parent terms: is a acute kidney failure
Evidence codes: IEA electronic annotation; IEP expression pattern

Associated genes (7):
- GSR (glutathione-disulfide reductase): marker via orthology, IEA based on Gsr (Rno)
- BMP7 (bone morphogenetic protein 7): marker via orthology, IEA based on Bmp7 (Rno)
- HAVCR1 (hepatitis A virus cellular receptor 1): marker, IEP PMID:12081583
- TEK (TEK receptor tyrosine kinase): marker via orthology, IEA based on Tek (Rno)
- NOG (noggin): marker via orthology, IEA based on Nog (Rno)
- AK4P3 (adenylate kinase 4 pseudogene 3): marker via orthology, IEA based on Ak4 (Rno)
- AK4 (adenylate kinase 4): marker via orthology, IEA based on Ak4 (Rno)
